Gene set: Melanocytic lesions of CNS
Species: Homo sapiens
Database: Enrichr library Rare Diseases AutoRIF Gene Lists
Set type: genes associated with a disease
Resource: https://amp.pharm.mssm.edu/geneshot/

Genes (14):
- ICAM1 (intercellular adhesion molecule 1)
- VIP (vasoactive intestinal peptide)
- CRH (corticotropin releasing hormone)
- GNAQ (G protein subunit alpha q)
- TP53 (tumor protein p53)
- CDKN2A (cyclin dependent kinase inhibitor 2A)
- NRAS (NRAS proto-oncogene, GTPase)
- HRAS (HRas proto-oncogene, GTPase)
- POLE (DNA polymerase epsilon, catalytic subunit)
- KIT (KIT proto-oncogene, receptor tyrosine kinase)
- GNA11 (G protein subunit alpha 11)
- NES (nestin)
- POMC (proopiomelanocortin)
- BRAF (B-Raf proto-oncogene, serine/threonine kinase)
